# E14Down

Organism: Homo sapiens
Source: Enrichr library Enrichr Users Contributed Lists 2020
Set type: gene lists contributed by users
Resource: https://maayanlab.cloud/Enrichr

Genes (494):
AAMP ABCF1 ABRACL ACLY ACTR1A ACTR1B ACTR3 ADAMTS3 ADIPOR2 ADNP2 ADPRH AFF3 AFG3L2 AGL AGRN AIP AJUBA AKT1 AKT3 ALDH16A1 ALDH18A1 AMFR AMPD2 ANAPC5 ANKRD13B
ANO8 AP3B2 AP3D1 APBB1 APLP1 APP ARHGAP21 ARHGEF12 ARID1A ARIH1 ARL3 ATN1 ATP13A3 ATP1A3 ATP2A2 ATP6V0D1 ATP8A1 ATP9A ATXN2L AUTS2 B3GALT6 BAG1 BASP1 BAX BCAR1
BCL11B BEX1 BEX2 BLOC1S3 BMP7 BRD1 BRD2 BRD3 BRF1 BRPF3 BTBD1 CACNG4 CAMK2G CAMSAP1 CAMSAP2 CASK CCDC124 CCDC43 CCDC85C CCDC88C CCNB1 CCND2 CDC34 CDC40 CDC42BPB
CDK1 CDK5RAP3 CDK6 CDV3 CEBPG CELSR1 CELSR2 CENPV CEP104 CEP170B CEP44 CEP63 CEP76 CHD3 CHN1 CHTOP CIAPIN1 CISD1 CLIC4 CLIP2 CMC1 CNOT2 CNTFR CNTN2 COA3
COL4A1 COL6A2 COMMD1 CORO1C COTL1 COX6A1 CPSF6 CR1 CR1L CRB2 CREBBP CRY1 CSK CSNK1E CST3 CTBP1 CTXN1 CUL3 CYB5R3 CYFIP2 DBN1 DCAKD DCLK2 DCTN3 DCTPP1
DDIT4 DDR1 DENND5A DHX32 DIP2A DMWD DNAJA2 DNAJC19 DPF2 DPH2 DPP9 DPY19L1 DPYSL3 DRAP1 DUS1L DUSP1 E2F5 E2F8 EEFSEC EFNB2 EHMT1 EIF3K EIF4EBP2 EIF6 ELAVL1
ELAVL3 ELAVL4 ELOVL4 EMC10 ENAH ENO1 EPHA3 EPHB2 EXOC5 EXOSC3 EZH2 EZR FAM110A FAM168B FAM171A2 FAM181B FAM89B FASN FBRSL1 FBXW8 FEM1B FGFR2 FGFR3 FKBP4 FLYWCH1
FNDC4 FOXK2 FOXM1 FOXO3 FOXO6 FOXP4 FRAT2 FTSJ1 FZD1 FZR1 GAB1 GALK1 GART GAS1 GIT1 GLYR1 GMFB GNAI2 GNB2 GNG3 GOLIM4 GPSM2 GRIK5 GSK3A GSPT1
GSS GTF2I GTF2IRD1 HADHA HECTD1 HECW1 HES6 HMGN1 HNRNPA0 HNRNPUL1 HOMER1 HS6ST2 IER5 IGF2BP2 IGFBP5 IGFBPL1 IKBKB INPPL1 IRF2BP2 IRF2BPL IRS1 KALRN KCMF1 KCTD3 KDM1A
KDM2B KDM6B KHSRP KIF1A KIF1B KLC2 KLF13 LDB1 LDLRAD3 LRP12 LRP3 LSM12 LTBP4 MAML1 MAN1A2 MAP2K1 MAP3K4 MAP4K3 MAP4K5 MAP7D1 MAPK8IP1 MAPKAPK2 MARCKS MARK1 MARK2
MAZ MBD3 MCCC2 MCMBP MDK MED13L MED14 MED25 MEIS2 MEX3D MFGE8 MGAT4B MIB1 MIF MMD2 MON2 MPDZ MSI2 MTCH1 MTMR3 MTMR9 MVB12B MYCN NAE1 NBEA
NCAN NCAPD2 NCLN NCOA6 NCOR2 NDST1 NDUFA13 NDUFS8 NELFB NEUROD2 NFASC NFIB NFIX NKAIN3 NMRAL1 NNT NOB1 NOTCH1 NOTCH3 NR2F1 NSMCE1 NSMCE4A NUAK1 NUDC NYAP1
OAF PACS1 PAFAH1B2 PAK2 PAK4 PANK1 PCBP1 PCDH8 PCGF2 PCNP PDAP1 PDPK1 PDPK2P PHF10 PHF2 PHF21B PIAS4 PIK3R2 PIM1 PINK1 PKN1 PKN2 PLEKHF2 PLEKHO1 PLXNA4
PLXNB2 PNRC1 PODXL2 POLD1 POLR2L POM121 POM121B POM121C POU3F2 PPM1G PPME1 PPP1R1A PPP2R5E PPP3CB PPP4C PPP6R1 PREX1 PRKD3 PRRC2A PRRC2C PSAT1 PSIP1 PSMA7 PSMD8 PTK2
PTK7 PTMS PTOV1 PTPN11 PTPRF PTPRS PTPRU PUF60 RAB14 RACGAP1 RAD21 RAI14 RALGPS1 RALGPS2 RANBP1 RAP1GDS1 RAPH1 RASA1 RASGEF1B RBFOX2 RBL1 RBM12 RBM15B RBM4 RBM42
RC3H2 RGCC RHOBTB3 RIMKLB RNF111 RNF169 RNF187 RNF214 RNF216 RNF220 ROGDI RPRD1A RPRM RPS6KA6 RRP12 RRP8 RTCA RUVBL2 SAMD4B SART1 SART3 SATB2 SBF1 SCAND1 SCAPER
SCARB2 SCRIB SDF2L1 SEC13 SERINC2 SERP1 SETBP1 SHKBP1 SIPA1L2 SLC1A3 SLC25A25 SLIT1 SMAD4 SMARCB1 SNRNP27 SNRPB SNRPN SNURF SOCS7 SORL1 SOX11 SOX12 SOX3 SOX4 SOX5
SOX6 SPCS1 SPG11 SPINT2 SPIRE1 SRGAP1 SRPK2 SRRM1 SSR1 STOX2 STRBP STRIP1 STRN3 STUB1 STXBP1 SYT11 TAF5L TAGLN3 TBC1D10B TCF12 TCF3 TENM3 TET3 TIAM1 TIMM13
TIMM50 TLE1 TMED7 TMED7-TICAM2 TMEM132A TMEM50A TMPO TNRC18 TOLLIP TOMM40 TOX3 TPI1 TPTEP2-CSNK1E TRAF6 TRAPPC8 TRIM2 TRIO TSPAN13 TTLL12 TTYH3 UBE2M UBE2QL1 UBQLN1 UBR5 UBTF
UCK2 UQCR11 USP38 VANGL2 VAPA VAT1 WBP11 WDFY3 WDR26 WDR6 WIZ WNK2 WNT7B WTAP XPO6 XPR1 ZCCHC14 ZFP64 ZSWIM4
